# FEV (FEV transcription factor, ETS family member)

Organism: Homo sapiens
Source: TFLink, small- and large-scale evidence

Targets (1455):
CAPG, CFLAR, HIBCH, IGFL2, STOX1, PAK1IP1, SEMA4B, NUP42, RSRP1, CCNL1, VSIG10, NR1H2, JUP, VEZT, DNAJC4, SRSF10, JUNB, TTC3, CELSR3, NDUFA3, STPG4, ACTR2, DRAM1, FIP1L1, RNASEH2A,
TTYH3, GABARAPL1, SOX7, FAM111B, WDR5, JADE1, NDUFV1, ADSS2, CTNNA1, COQ8A, CSNK1G3, ADO, DEDD2, AGMAT, SLC25A19, ZCCHC7, GFI1, CEACAM7, MRPS10, ENO1, BYSL, TRMT112, DZANK1, ADAM17, TRAPPC3,
ATAD5, RBAK-RBAKDN, SETD5, IFIH1, ALG11, FZD3, PPP1CC, EIF2S2, EBNA1BP2, THEM6, NAGK, BORCS8, SLC35H1, TMEM259, TNRC6B, GCC1, TOMM22, CCNB2, FUT8, CDKN1A, PRKRIP1, UBXN4, RAB21, RPS27A, DNAJC18,
MLLT3, FOXM1, CERT1, PSTK, FBXO24, PER1, ACYP1, CD164, MOSPD3, PEX10, ZCRB1, VRK2, POU2F1, PRPF18, DPAGT1, TIMMDC1, BRF1, PCBD2, ATP7B, MTERF4, ATRAID, RPL29, DPYSL2, CCT5, ZNF770,
SON, ZC3HAV1, PCK2, CACNB3, C16orf46, MRPL38, IFT38, BOLA1, MED16, SND1, TENT5A, HSPA1B, PPCS, SENP2, PAFAH2, ITPR1, GRHL3, ZNF740, TSEN34, ZNF79, POLR2H, ATF5, RAB5IF, SELENOI, SPECC1,
RPS18, HAUS2, PHC3, HEMK2, C6orf52, SCYL2, NASP, CEP104, CDH17, CCDC107, MRPS27, HSD11B1L, ASDURF, IFT140, HOXB9, NDUFV3, MYD88, SSBP1, MTG2, ARHGAP11A, HSP90B1, NAB1, VRK1, ISCU, TM4SF5,
NCBP2AS2, RASGRP2, MAN2A1, SPPL3, ZNF263, ITGB5, PEX11G, TXNIP, PCBP4, PCF11, ZNF444, KIF23, ACBD3, H2BC4, RCC1, CHLSN, APOL2, TP53INP2, RDH10, FANCC, ZNF25, PLAG1, MIEF2, SETD9, ZNF564,
GCA, LRRC23, IER2, TM2D1, DTL, SPAG7, ANKRD46, FEM1A, LRRC49, TRAM1, SOD2, TTC12, METTL8, TMED10, CALM3, SYNGR4, CDHR3, SSR2, PYM1, ZFP64, USP2, NARF, GTF2A2, BBLN, MED8,
TMEM44, AFF1, PHF14, S100A2, AP5Z1, PINX1, INO80, TCF12, PXYLP1, ZNF526, ARPC2, RPAIN, HIPK3, ATAD2B, PABPN1, HINT2, RNF10, ZSCAN22, TGFB1I1, JUND, AVPI1, POLK, INTS5, MVK, BANF1,
KIF2C, UBE3C, CCAR2, PIGN, STAM, CDIN1, STOML2, CLDN12, GINS3, GNG12, CA12, IL4I1, COX6B1, DGKA, ADIPOR2, OGFOD1, UBE2L6, TUBB, CEP112, HERC3, NADK2, STX3, RIMKLB, RBMS2, ZFPL1,
GET1, NEK9, PRR5L, BIVM, LMAN2, RLF, ZMYND12, PLGRKT, EXOSC8, SMARCAL1, COPG1, NET1, SIRT2, SAMD4B, SAFB, MARS2, ADIPOR1, ITM2B, OSBPL11, SNX3, RASSF9, ALOX5, KCTD3, CCNT2, LTBR,
SEC63, TENT2, NRDE2, WDR62, USP3, GUK1, MITD1, ELF3, SCAF11, PSMD7, ZBTB35, ITGB8, NIPAL1, SDR39U1, CROT, SRPK2, SLC41A2, RBM45, CDC73, GOLGA2, FBXL18, RUSF1, ASNSD1, RNF149, ORMDL1,
PCNX3, TRIM13, PXMP2, MYBPC1, GDF15, PTTG1, ARB2A, ST7, MED4, VHL, THAP10, AGBL2, NAA15, MGAT1, PPP3CA, RMI1, SOCS2, PSMD3, TDG, EPC2, MTHFSD, LAMA3, SUGT1, BBS2, SNX11,
CLTC, DRG2, PLD3, UBN2, CSDE1, ODAD3, HCFC1R1, FAM117A, NAA30, EPM2AIP1, ZNF771, RNF187, PSMB10, GTPBP8, PTPRO, ZNF709, AREL1, CCT8, GDF5, NDUFC2-KCTD14, GART, SNRPB, TBC1D8, COPS5, COQ8B,
CAGE1, SMKR1, CDC37L1, JAK2, FAM111A, DMKN, IRGQ, NDUFAF4, TGS1, SMARCA2, TIMM10B, EEF1B2, OXCT1, PFDN4, PIGO, PEMT, TMEM167B, MRPL10, EBP, HSPA6, ISCA2, CC2D2B, GFM1, PANK3, KBTBD4,
HDGFL2, SMG5, MUS81, ADGRF3, NPAT, PLA2G15, FAM184A, ZNF764, MMAB, PRELID1, MED20, PRKD2, SWI5, ZNF445, EIF3D, SLC12A2, EXOG, YWHAQ, RPS6, NDUFC2, LIX1L, ADD3, ZNF3, ESRP2, ATP23,
HSPA1A, FBXO15, SUN1, TNRC18, RRP7A, TNFRSF21, GAPVD1, DPH5, ABHD6, PPP1R3B, SETD4, TOR1AIP1, MAML1, AHSA2P, C16orf95, WDR55, SF3A2, ZNF280D, VPS39, TMEM106C, PHPT1, RELL2, ARMH4, MRPS18A, CCDC91,
ARL4D, SLC25A35, NPDC1, SLC35A3, HNRNPL, MTHFD2L, HSPE1, NEDD9, BRF2, PMS1, CKAP5, PSMD11, FGD6, CZIB, UTP11, PPP6R1, LMBRD2, KEAP1, MSX2, LPIN2, IWS1, GALNT10, ZC3H18, RNPS1, PEAK1,
BNIP2, MYO6, PDE8A, CDCA5, ZNF213, SLC38A11, GNA12, PATL1, MYBBP1A, PSRC1, NUDCD2, CLHC1, TPX2, KDM4C, KLF6, MBOAT7, ERCC6L2, GLYCTK, GPN2, LONP1, MIA2, PPIL2, SKP2, DPP3, AQR,
MTBP, NPC2, GARNL3, CALM2, PTPN2, UGCG, RPIA, KLHL18, POMGNT1, CRIPT, SLC25A20, KAT7, MAPKBP1, INO80E, RPA2, FUZ, FZD4, TOP3A, LSR, C1orf122, TBPL1, AMER1, LIPT1, PPM1A, COX17,
SLC29A2, KATNB1, SLC25A28, ASCC2, ARID4A, RGS9, AP4S1, FLT3LG, SLC22A5, CDK13, BUD31, MVB12A, AGPAT5, INTS6, RTEL1, CTNNBL1, EZH1, FUS, ZSCAN20, GAPDH, ESRRA, ENY2, TMEM248, TRAPPC6B, THAP8,
OSGIN2, TRIM41, STK35, CLDN16, SZT2, UTP18, PSMA4, CFTR, ARSK, IFT172, SRSF5, MGRN1, CBX2, ADAP2, PTPRB, TMEM198, PANK2, ERLIN2, CSNK1G1, KTI12, ABHD14B, C1QTNF6, RAB30, ATXN2L, MKRN2,
CCDC6, ABHD14A-ACY1, NDUFA9, GHITM, SPOP, DHX16, NR5A2, MAP3K11, CHMP4C, SH2B3, ALAD, PPP2CA, PCBP2, LDLR, FAM174C, PDE4D, KLHDC10, LRRC57, EHMT1, SMIM13, SMAD1, CRY2, ARMC5, SIL1, LRCH3,
CCDC186, PTEN, ILF2, FAM133B, FPGS, SPRY4, GSTO2, GPNMB, UBXN1, RPS2, CEP57, FAM185A, ANP32B, KIFC1, MBTD1, PCNX4, HNRNPD, ATF6B, MRPL30, TRIP10, AATF, MAP3K14, BEST3, C11orf65, TARS2,
SOS1, AAGAB, RASSF6, GDAP1, BCL2L15, PRKAG1, FGFR4, KAT14, KLHL27, HEATR1, DNAJC19, NDUFB5, NUDCD1, POP7, TIGD2, TYSND1, SLC35A5, FZD1, MPZL2, HEXIM1, DMAP1, QRICH1, SHOC2, FBXW11, C4orf36,
PUM3, CTDSP2, FOXP2, UBXN2A, TPCN1, ASH2L, AK3, EDEM2, VAV2, CLASRP, UQCRFS1, KCTD16, FCF1, GPR108, TMUB1, RASGRP3, HMG20A, ASRGL1, PAICS, PLSCR1, KDM2A, TIAL1, SMC5, DENND3, SLC2A4,
POLD3, GPR3, CHORDC1, JMJD7, COX20, IQCC, AP1M1, AHRR, SIPA1, NEK2, GRPEL2, HBEGF, QTGAL, RFXANK, COMMD3, JKAMP, TDO2, PLEKHA6, CARS2, WDR33, C19orf47, NYAP1, ESYT1, STAT6, CD72,
SBNO1, WDR83OS, UPP1, ZDHHC24, VCL, UTP3, SLC25A26, TMEM8B, SLC38A9, SMYD5, WASHC4, SPRED2, INKA1, GAK, SLC37A1, EEF1E1, DEPTOR, STK4, SYCE2, MTDH, PHB1, CLASP1, ADGRE2, BLCAP, PGBD1,
PIK3C2A, C8orf44, ATXN7, SLC26A2, CDK12, NUP58, PRMT5, CENPT, RPP25L, NOL8, COPB2, POLR2K, TXNL4A, ARHGDIA, NOS1AP, ELAC2, CEP20, ING1, CEP250, AJUBA, TTC14, NDUFS8, APAF1, DRC10, DIS3L2,
PIPOX, RPL41, DUSP10, SUV39H2, ZNF354B, PTPRG, DBI, OTULIN, COMMD6, DHX38, PTPN1, UBE2V2, MED29, ZKSCAN2, SP3, HIRIP3, OVCA2, ZWILCH, SAFB2, SLC5A6, HMCES, UBC, ESD, LANCL1, RTKN,
CCDC146, CHEK1, C2orf76, RTN3, SF3B3, SEC11C, NCLN, YTHDC2, G3BP1, CLINT1, TPGS1, ZC3H10, NUTF2, SLC71A1, NCBP2, C1orf74, SART3, DPP9, ZNF346, CASP2, SLC19A1, BRPF1, NAPA, RETREG2, IFTAP,
KIFC3, EHBP1, LTBP1, RHOQ, C17orf75, ZC3H15, FAM117B, DNAJB1, GLRX5, BTBD1, ZNF700, VMP1, FDFT1, XXYLT1, CPSF4, RPL7, CNNM3, ABHD12, DCTPP1, ADPRHL1, EGLN1, ATP6V1E2, SLC66A3, ABCB8, PRC1,
IDE, DHODH, DCAF17, ENC1, ERCC6, NVL, GLS, EEF1E1-BLOC1S5, PDCD2L, FAM220A, FAM110A, RPL26L1, WDR11, TRIP6, SCARB2, ATP5F1A, GAS2, CTCF, ZNF502, GULP1, ZBTB37, ABCA2, PHLDB1, PAPOLG, MRPL47,
UQCRC2, CENPU, SSU72, LTN1, ZNF169, MLLT10, AHSA1, CFAP418, NECTIN3, MROH8, AMZ2, SNX18, MANF, TTC23, UEVLD, GPRC5C, FARSA, TP53I3, PDAP1, HSPE1-MOB4, CAPZA1, TRADD, RAB11FIP5, ACSS2, TNPO2,
CALM1, SH2D6, CLCN3, CLNK, SIPA1L3, C1orf53, KIF5B, WDR82, VCF1, EDN1, BEGAIN, HYKK, MON1B, NOP2, OSCAR, RFESD, TXLNA, RBM27, MTMR9, REPIN1, ASAH2B, SMCHD1, XKR9, HNRNPK, ANKRD9,
REG4, HTATIP2, NDUFS1, REXO2, GBA2, RPAP1, TAPBPL, ANXA4, MDM4, MICB, AURKB, SMARCC1, ZNFX1, ANTXR2, PTGES3, HSP90AB1, GTF2H4, IMPACT, ARFGAP2, YIPF5, NAV1, MIDEAS, RPN1, TET2, VAPA,
NFE2L2, ATOSA, CANX, NOL6, HOMEZ, PSMD14, SEC22B, PTGER4, ARL4A, CCDC51, P3H1, UBE2D3, AARS2, NDEL1, KHDRBS1, POGLUT2, PET117, ATP10B, BBIP1, RRM2, C1orf50, ATP13A1, ACY3, H4C1, FAF2,
PGAM5, CYB561, MAT2B, CENPC, GCHFR, POLR3D, RBM34, TRAF4, RHBDD3, SMCR8, ULK3, MARCOL, RPL10, IL33, FOSL2, CCNI2, LRIG3, ARHGEF39, TMEM192, TMEM266, TUBGCP6, IQCH, UBXN8, EIF2B2, TNPO1,
GNB1L, CNEP1R1, MRPS12, SLC25A12, MANBAL, GINS1, RUNDC3B, MYCBP, HECTD4, ZNF623, ST7L, RPL26, EIF2AK4, TXNL4B, ANO6, ASAH1, ZNF426, CD2BP2, UGP2, SH3BGRL3, EWSR1, ALG1, MYL6, RELCH, NSRP1,
MDN1, MRPL13, SECISBP2L, PLEKHJ1, NME7, GALNS, CHPF, DNASE2, C3orf38, ZFAND1, MTERF1, CDC42SE1, SHC4, EFCAB14, PURA, HSPA8, ELL3, VPS33A, HOXA9, PPAT, ZSWIM3, SRRM5, PPP1R10, ACOT13, SAR1B,
ATG4C, PPIB, TDP2, ZFAND4, GATC, UQCR11, TSLIG3B, DESI2, PLCXD2, SKA1, SYS1, PPP4R3A, WDTC1, MEF2B, RTEL1-TNFRSF6B, IDH3A, NNT, AP3D1, SLCO5A1, SFN, NARS1, PIK3CA, MACROD1, CRIPAK, TMCC2,
STRN3, ETV6, NAA16, COG4, KLF14, SP110, UQCC6, GTF2A1, MARK3, DDOST, SKIC3, H1-4, PPM1B, SLBP, SLC3A2, SAP18, SAMD13, WDR26, PTCD1, CCNJL, PTPMT1, EID1, PHF12, DAG1, ZMPSTE24,
ZNF335, MSRB1, MTNAP1, LRCH4, TANK, TDP1, RAB7A, BRI3BP, VIPAS39, EIF1AD, APRT, MAN1B1, LAMTOR2, OGG1, HNRNPR, FAM174B, ASB8, CFDP1, PGAM2, CLTB, CS, MRPS22, TCP1, DYNC2I1, UIMC1,
TMEM41B, MLH1, PLEC, DGLUCY, TPD52, TRIM37, CACUL1, TIMM44, VILL, TBC1D32, IFI30, ARFIP2, MTMR11, C2orf15, BCAR1, AAK1, PAWR, MTERF3, PCBP1, ANKHD1, NDUFC1, LRRC41, PDCD10, PLA2G4B, SARS2,
RSBN1L, TSSC4, THADA, BLZF1, H2AX, ZGRF1, LIN7C, IDH1, EMC2, BMS1, METTL14, UBTD1, FTH1, ATP5MJ, MRPS15, USP8, PPAN, LARP7, ATRN, TAF1A, WDR87, ISY1, SAC3D1, VPS52, BLOC1S6,
MAGI3, NUP88, ANXA2, NCDN, SMG9, KANSL3, HNRNPH3, CCNF, ZC3HC1, CCDC32, KAZALD1, SH2D5, OSBPL3, GABPB2, PSMD5, DZIP1L, RMDN2, NPC1, LRRC46, IKBIP, MMADHC, TMEM68, SRD5A1, FXR2, VARS2,
ALG10, CGGBP1, LASP1, CLK3, ALKBH8, EMP1, VANGL1, DNAJC24, RABGEF1, SLTM, TRABD2A, PPP1R37, IER3IP1, TBC1D19, CALR, DEPDC4, GTF2H1, AOPEP, FOXP1, KDM5A, NBAS, RAB11A, RAB40C, PRKRA, USP54,
L3HYPDH, PEX1, DPY19L4, ZNF593, RTL10, ZNF672, RPL4, PTPA, STIM2, CNIH3, NDUFS5, DDX6, RTTN, ZNF546, WIPF2, AHCYL2, MAP4, NXT1, XPOT, NDUFS6, C12orf76, MRPL36, ALG5, KIAA0319L, BTBD9,
ERBB3, ACTN3, CHCHD1, TTLL12, RRAS, DDA1, GOLGA4, ANKHD1-EIF4EBP3, RPS9, MAF1, SDF2, PTDSS1, PHRF1, ZNF581, CATSPERD, RAF1, TSGA10, METTL17, RFC1, IP6K2, COMMD4, TCERG1, IMPA2, APBB2, MFAP1,
NEDD1, SSB, GOLGA7, VPS8, TUBA1C, TMEM203, EFL1, ZFAND2A, UVSSA, COMTD1, BAG3, SHARPIN, VAMP1, SEPTIN7, ZNF367, HSPD1, ATM, SH2B1, ASXL2, PRR13, UBQLN4, MTOR, STMN3, PRDX5, M6PR,
ATF7IP, LCLAT1, ZNF576, ITPRIP, FBXL8, PCSK5, SEC14L1, ASCC3, CA11, SERTAD3, MRPL44, ADGRV1, TBX3, MTFR1L, TRIM4, TMA7, OXA1L, SERTAD1, CBFB, RPL13A, TMEM11, SLC12A9, HDAC3, FBXL17, SAR1A,
ACOT8, MZT2B, PDRG1, LZTR1, LRRC1, RSPH1, CD320, ALKBH6, MMUT, MARF1, SAXO2, GPA33, GRK6, AMACR, CHUK, MTO1, THEM4, DFFB, PAPOLA, CFL1, STC2, KIF9, SYS1-DBNDD2, SLC38A1, CNNM2,
FAM76B, GPHRB, C2CD5, ABT1, NDUFS3, DARS1, PRELID2, FADD, ZNF580, TMEM62, PSMG2, LRP6, ZNF41, TMEM209, ANKRD13D, PSMF1, CCDC77, APEH, LRP3, OTUD5, PGBD3, HPS5, LAMTOR1, PON3, ZNF395,
USP22, ARID2, TRAPPC2L, RTRAF, NDUFAF6, ARAF, EML6, TRIM5, NRDC, TPT1, PRKCSH, ATPSCKMT, DDX21, RIC8A, RBAK, ZNF398, TEDC1, HDLBP, AHI1, ZNF143, NOB1, SRSF4, PPHLN1, INO80D, DHX37,
WDR83, TWSG1, MRPL18, THOC6, CTDSP1, RPS6KA4, FHIP1B, FAM53C, NDUFAF1, MGST3, AP1G1, BRIP1, PCGF6, MRPL16, ABCA7, RHBDD1, KANSL1, NDE1, SPINK6, USP42, ADH5, KDF1, TIMM21, SMARCAD1, PRPF4,
NSUN2, C2CD2L, TEFM, NUP62, MPG, GNPAT, COX6C, STXBP3, STX10, CD276, PRR14L, EEFSEC, CFAP69, PACSIN2, MRPS33, COX5A, HAX1, SERPINI1, LRRC28, MOV10, RAB35, DONSON, NBEAL1, DHPS, API5,
GIT2, EFHC1, IMMP2L, CENPP, ZNF747, MYG1, DYNC1LI1, C3orf52, STX7, CSPP1, SNAPC5, MCCC1, BTN3A2, WTAP, GRB7, NRXN3, TLNRD1, ZC2HC1C, NUDT13, PJA2, ALDH7A1, SRGAP1, HMGCL, TMEM216, CCDC112,
EPDR1, TMEM143, PHLDA1, TYMP, MATCAP1, ACTR1B, VEGFA, INTS3, OS9, SEPTIN9, VCPIP1, TMEM14C, UQCRH, COQ4, FAIM, ABHD2, EIF3F, MIS18A, EIF3E, MORF4L2, RPS27L, CLDN23, DNAJC7, NCKAP1, ARK2N,
SLC7A6, MATR3, ZNF394, SEPTIN2, H3C1
